Organism: Drosophila melanogaster
Source: FlyBase gene groups

Members (2):
- Pdss2
- qless (qless)

Gene group: Prenyl diphosphate synthase complex (PDSS)
Identifier: FBgg0002002
